REEP3
Homo sapiens, miEAA, miRTarBase mature

microRNAs (90):
hsa-miR-106a-5p, hsa-miR-106b-5p, hsa-miR-1257, hsa-miR-1273h-5p, hsa-miR-1292-3p, hsa-miR-1294, hsa-miR-139-3p, hsa-miR-143-5p, hsa-miR-149-3p, hsa-miR-17-5p, hsa-miR-190a-3p, hsa-miR-1914-3p, hsa-miR-19a-3p, hsa-miR-19b-3p, hsa-miR-20a-5p, hsa-miR-20b-5p, hsa-miR-26b-5p, hsa-miR-30b-3p, hsa-miR-30c-1-3p, hsa-miR-30c-2-3p, hsa-miR-3122, hsa-miR-3184-5p, hsa-miR-329-3p, hsa-miR-335-5p, hsa-miR-34a-5p,
hsa-miR-3611, hsa-miR-362-3p, hsa-miR-3689a-3p, hsa-miR-3689b-3p, hsa-miR-3689c, hsa-miR-374b-5p, hsa-miR-375-3p, hsa-miR-3913-5p, hsa-miR-3941, hsa-miR-423-5p, hsa-miR-4252, hsa-miR-4299, hsa-miR-4316, hsa-miR-4501, hsa-miR-450a-1-3p, hsa-miR-4525, hsa-miR-4534, hsa-miR-4662a-5p, hsa-miR-4700-3p, hsa-miR-4716-3p, hsa-miR-4728-5p, hsa-miR-4767, hsa-miR-4789-3p, hsa-miR-4793-3p, hsa-miR-5010-5p,
hsa-miR-5011-5p, hsa-miR-508-5p, hsa-miR-5194, hsa-miR-519a-3p, hsa-miR-519b-3p, hsa-miR-519c-3p, hsa-miR-519d-3p, hsa-miR-520g-5p, hsa-miR-526b-3p, hsa-miR-542-3p, hsa-miR-548ao-5p, hsa-miR-548ax, hsa-miR-5585-5p, hsa-miR-590-3p, hsa-miR-603, hsa-miR-6089, hsa-miR-6512-3p, hsa-miR-6513-5p, hsa-miR-6720-5p, hsa-miR-6734-5p, hsa-miR-6738-5p, hsa-miR-6740-5p, hsa-miR-6779-5p, hsa-miR-6780a-5p, hsa-miR-6785-5p,
hsa-miR-6788-5p, hsa-miR-6794-5p, hsa-miR-6799-5p, hsa-miR-6849-3p, hsa-miR-6883-5p, hsa-miR-7106-5p, hsa-miR-766-3p, hsa-miR-7703, hsa-miR-8066, hsa-miR-8082, hsa-miR-8083, hsa-miR-8485, hsa-miR-887-5p, hsa-miR-93-5p, hsa-miR-96-5p
